# Oligodendroglial Neoplasm

Organism: Homo sapiens
Source: Harmonizome dataset DisGeNET Gene-Disease Associations
Set type: disease
Association: gene-disease associations curated from genetic association studies
Measurement: genetic association by data aggregation from genome-wide association and other genetic association studies

Genes (12):
ANXA1 ATRX CA11 CCND1 FGFR3 IDH1 IDH2 INA MDM2 MGMT PDGFRA RTEL1

Link: https://www.disgenet.org/browser/0/1/0/C1335110
